Organism: Homo sapiens
Source: miEAA, miRTarBase mature

microRNAs (24):
hsa-miR-1304-5p, hsa-miR-15a-3p, hsa-miR-1827, hsa-miR-1972, hsa-miR-198, hsa-miR-218-5p, hsa-miR-219b-5p, hsa-miR-335-5p, hsa-miR-3621, hsa-miR-3937, hsa-miR-4533, hsa-miR-4645-5p, hsa-miR-4673, hsa-miR-4706, hsa-miR-4749-5p, hsa-miR-4781-5p, hsa-miR-505-3p, hsa-miR-505-5p, hsa-miR-523-3p, hsa-miR-6125, hsa-miR-6765-5p, hsa-miR-6777-5p, hsa-miR-6825-5p, hsa-miR-6889-5p

microRNA set: LTBP4
